# endothelial cell development (GO:0001885)

Organism: Danio rerio
Source: FishEnrichr library GO Biological Process 2018
Set type: genes annotated to a Gene Ontology biological process

Genes (14):
- cldn5a (claudin 5a)
- fbn3 (fibrillin 3)
- ilk (integrin linked kinase)
- krit1 (KRIT1 ankyrin repeat containing)
- lama4 (laminin subunit alpha 4)
- lclat1 (lysocardiolipin acyltransferase 1)
- meis1b (Meis homeobox 1 b)
- mib1 (MIB E3 ubiquitin protein ligase 1)
- npas4l (neuronal PAS domain protein 4 like)
- pou3f2b (POU class 3 homeobox 2b)
- slc2a1a (solute carrier family 2 member 1a)
- sox32 (SRY-box transcription factor 32)
- tll1 (tolloid-like 1)
- ubiad1 (UbiA prenyltransferase domain containing 1)
